MGI Mammalian Phenotype Level 4 2024
Organism: Mus musculus
Source: Enrichr
Each entry lists genes associated with a phenotype.

Increased Renal Carcinoma Incidence MP:0010384: Cdkn2c, Dkc1, Nf2, Tsc2, Tsc1, Sptbn1
Increased Renal Fat Pad Weight MP:0009302: Lmna, Pomc, Socs2, Htr2c, Nucks1, Esr1, Cyp19a1
Increased Renal Glomerular Filtration Rate MP:0005527: Mas1, Parp1, Cybb, Umod, INS, Slc4a5, Ptgs1
Increased Renal Glomerulus Apoptosis MP:0011369: Itga1, Bcl2l11, C1qa, Ccni, Fas, Lrrk2, Bcl2
Increased Respiratory Mucosa Goblet Cell Number MP:0010861: Il4ra, Gmnc, Lpo, Relb, Cftr, Hoxa5
Increased Retina Ganglion Cell Number MP:0002983: Gdf11, Panx1, Ncam1, Rorb, Dscam, Pdcd1, Neurod1, Ptf1a
Increased Secondary Ovarian Follicle Number MP:0031383: Eef2k, Fst, Sh2b1, Pabpc1l, Amh, Esr2, Prkaa1
Increased Seminal Vesicle Weight MP:0004909: Lhcgr, Prlr, Chst8, Cxcr2, Sult1e1, Aff4, Cyp19a1, Csnk1g2
Increased Sensitivity To Skin Irradiation MP:0001203: Casp14, Gadd45a, E2f1, Ercc8, Xpc, Hmgn1, Lgals7, Polh
Increased Serine Level MP:0030691: Dao, Aldh7a1, Aldh1l1, Srr, Slc25a32, Pdxp
Increased Skeletal Muscle Triglyceride Level MP:0031415: Ceacam1, Hrh1, Ppara, Socs2, Ppp1r3c, Bmal1, Cdkal1
Increased Sperm Number MP:0030603: Gkap1, Dkkl1, Nf1, Fasl, Nos2, Ido1, Rbm44
Increased Spongiotrophoblast Size MP:0012098: Cited1, Csf2, Hsd17b2, Nrk, Plac1, Arid1a, Nodal, Phlda2
Increased Sternebra Number MP:0012284: Kmt2a, Zbtb16, Tshz1, Hoxc4, Rpl38, Hoxc8, Hoxa5
Increased Susceptibility To Flaviviridae Infection MP:0020943: Il34, Mavs, Stat2, Dhx58, Sarm1, Cgas, Selenok
Increased Susceptibility To Flaviviridae Infection Induced Morbidity/Mortality MP:0031044: Il34, Mavs, Stat2, Dhx58, Sarm1, Cgas, Selenok, Rigi
Increased Susceptibility To Picornaviridae Infection Induced Morbidity/Mortality MP:0031040: THUMPD3-AS1, Stat2, Dhx58, Mmp9, Ticam1, Ifnar1, Tlr3
Increased Susceptibility To Poxviridae Infection Induced Morbidity/Mortality MP:0031034: Agbl5, Il15, Agbl4, Cgas, Tlr4, Zcchc3
Increased Susceptibility To Diet-Induced Hepatic Steatosis MP:0031269: Adipoq, Fndc5, Prdx5, Clspn, Lepr, Bmal1, Ank2
Increased Susceptibility To Infection Induced Morbidity/Mortality MP:0009787: CCL13, Marchf3, Clec4n, Pgap4, Ctsg, B2m, Elane
Increased Susceptibility To Kidney Reperfusion Injury MP:0004041: Cripto, Smad3, Tgfb1, Adora1, Cd59a, Cldn2
Increased Susceptibility To Myocardial Ischemic Injury MP:0031217: Fbxw5, Cd74, Camk2n1, Abi3bp, Mif, Pten
Increased Tertiary Ovarian Follicle Number MP:0011128: Eef2k, Tiparp, Tgfbr3l, Gnrhr, Agpat1, Amh, Esr1, Prkaa1
Increased Thyroid-Stimulating Hormone Level MP:0005135: Slc16a2, Thrb, Pax8, Thra, Trh, Runx2, Tshr
Increased Thyrotroph Cell Number MP:0008337: Thrb, Pax8, Fshr, Drd2, Cga, Tshr
Increased Total Lung Capacity MP:0010937: Pald1, Edn2, Fut8, Mfap4, Atp7a, Adamts7, Fbn1
Increased Transforming Growth Factor Beta Level MP:0008837: Grem2, Abcb4, Il4ra, Itgb3, Slpi, Dmd
Increased Transitional Stage T1 B Cell Number MP:0009922: Akap13, Son, Cd79a, Ptpn22, Eps15, Arhgap17, Ppic
Increased Triiodothyronine Level MP:0005474: Ncoa1, Slc16a2, Thrb, Thra, Dio1, Dio3
Increased Tumor Latency MP:0009828: Ifng, Mgat5, Prf1, Msh2, Trem1, Trp53
Increased Unsaturated Fatty Acids Level MP:0005283: Ces1g, Elovl2, Neu4, Acadl, Eci1, Tmlhe, Mfsd2a, Ccar2
Increased Urine Creatinine Level MP:0011470: Slc12a1, Cybb, Gpr4, Slc16a10, Slc5a2, Stub1, Umod, Phex
Increased Urine Glycosaminoglycan Level MP:0011473: Arsb, Galns, Idua, Ids, Esr2, Gusb
Increased Urine Uric Acid Level MP:0009810: Cebpd, Hnf1a, Ahr, Umod, Uox, Abcg2, Slc22a12
Increased Uterine NK Cell Number MP:0009394: Ifngr1, Ifng, Adm, Lif, Itgb7, Comt
Increased Uterus Tumor Incidence MP:0009222: Cop1, Mlh1, Fshr, Msh6, Fbxo4, Msh2, Cdc73
Increased Vascular Endothelial Cell Number MP:0006056: Pdgfrb, Sox18, Pdgfb, Itgb8, Braf, Ptprj
Increased Vascular Smooth Muscle Cell Proliferation MP:0031510: Tbx1, Efemp2, Hmox1, Ccn3, F3, Ada, Myh11
Increased White Fat Cell Lipid Droplet Size MP:0009121: Ehd2, Kdm3a, Sln, Pon3, Rab18, Pgrmc1
Intestinal Hemorrhage MP:0031154: Epcam, THUMPD3-AS1, Apc, F2, Itgav, Aqp3, Grhl3, Zfp36l2
